Organism: Homo sapiens
Source: CellMarker 2.0
Tissue: Peripheral blood
Condition: normal

Marker genes (6):
- AXL (AXL receptor tyrosine kinase): experiment (PMID 32735845)
- CD2 (CD2 molecule): experiment (PMID 32735845)
- CD33 (CD33 molecule): experiment (PMID 32735845)
- IL3RA (interleukin 3 receptor subunit alpha): reported as CD123; experiment (PMID 32735845)
- SIGLEC6 (sialic acid binding Ig like lectin 6): experiment (PMID 32735845)
- SIRPA (signal regulatory protein alpha): experiment (PMID 32735845)

Cell type: Dendritic cell lineage, Peripheral blood
Papers: Differential IRF8 Transcription Factor Requirement Defines Two Pathways of Dendritic Cell Development in Humans. Immunity 2020 (PMID 32735845)
